Transcription factor: ZSCAN16 (zinc finger and SCAN domain containing 16)
Species: Homo sapiens
Database: ChEA3 tissue library, colon
Content: genes co-expressed with the factor in samples of this tissue

Co-expressed genes (300):
TMEM60, STX8, TTC33, C14orf119, ATF1, MFSD8, CDPF1, CAAP1, POLR2I, ZNF226, ATP5MJ, ETFRF1, GSS, C1orf50, BOLA3, RP11-77K12.1, RNF5, RAB4B-EGLN2, MRPL43, SPRTN, PIN1, PRSS3, RBX1, SPA17, CDADC1,
MAT2B, RP11-244H3.4, PSMD10, CCDC7, PAM16, TBC1D31, FARS2, POP4, TMEM230, FSAF1, C1orf210, DCAKD, MARCHF3, TMEM69, RPP25L, CCL15-CCL14, BLOC1S4, CCDC159, OXNAD1, ZNF232, COX6B1, RETREG3, CHMP6, C1orf52, AC004980.7,
FLYWCH2, GOLGA7, SUCLG1, ABCC11, COMMD7, C10orf95, ARL6IP6, C1orf74, BIN3, TRIP4, NDUFA7, PPP1R7, OTUB1, DCAF6, ALG6, SLC29A3, PCTP, LNP1, PTPDC1, CENPM, NDUFC2-KCTD14, GALT, EMC4, NDUFB6, MRFAP1L1,
F8A3, COPS5, NOL7, ZNF691, NELFE, DHRS4, RP11-196G11.1, SQOR, EIF2B1, GTF2E1, DYNLT2, ZCCHC10, PDCL3, REEP4, ISCA1, ATP23, MKRN2OS, OARD1, ATAT1, PLPP6, POMK, ORC3, RP11-849H4.2, ZNF606, AC241585.1,
TMEM187, ECD, RP11-20I23.3, PSTK, PEX14, BTD, BORCS8-MEF2B, KGD4, C19orf53, COPE, COA4, ZNF706, DR1, AUP1, RNF25, NR2C1, DDX49, BBS1, RP5-874C20.8, RP11-561C5.4, WASH3P, PLPBP, SLC35A4, STK16, RP11-977G19.10,
DTNBP1, HAUS7, STAM2, IFI35, AC104532.2, OGDH, MIF4GD, ZNF576, ATP5PF, SH3BGRL3, RP11-371E8.4, TMEM134, RAB2A, ABHD14B, TMSB4XP4, SLC35E2A, DNAJC15, CMC4, DDX20, GARIN5A, LONRF3, NPHP3-ACAD11, GTF3C5, SNURF, OST4,
TENT2, NDUFB1, PHOSPHO2, PIP4K2C, VCPKMT, RP11-26J3.4, COX14, TMEM143, AIFM2, METTL14, PMS2P1, TMED5, RBIS, SBDSP1, SGF29, BFAR, RP11-80H5.5, BRME1, GATB, CTC-487M23.8, MRPL34, RNF146, GMCL1, TIMM8A, NBR2,
PIN4, SUGP1, DAD1, DMAC1, MCEE, SDAD1, INTS4, SPATA2L, PEX16, TCHP, CWC22, TMEM98, NDUFB4, PRR15L, PIGF, NDUFB10, LRRC24, SPIDR, DHRS4L2, NUDT16L2P, TSLIG1, DOLPP1, GLOD5, ATOH1, RP4-613B23.5,
COA3, NDUFA12, MTRR, YIPF2, ERCC8, CISD1, CAMTA1, NDUFA3, KXD1, GRHL2, PDSS2, MCTS1, AD000671.6, ATP6AP1, TXNDC17, MPV17, TSTD1, C12orf57, RPS27L, SYNJ2BP-COX16, OSGIN1, APBA3, ADGRF3, SIRT7, CCNT2,
NIF3L1, FLAD1, COA5, ACP1, B3GNT8, STX5, COG1, NAA38, COX6C, C1orf174, RP11-255H23.2, MMEL1, TIMMDC1, COMMD10, SNAPC2, EXOSC3, ANG, C20orf96, TMEM183A, GNG5, UBE2L5, PBDC1, TBPL1, UQCC5, ANAPC10,
ARB2A, ANAPC15, RABGGTA, FKBP2, PIK3R2, JOSD2, FPGT, H2BC7, MAD2L1BP, CYTH1, AC011513.3, RNPC3, DNAJC17, RP11-79P5.10, OGFOD1, C2orf76, CH507-9B2.1, DHX16, LYPLA2, C9orf152, ABHD13, CCR10, SLC51B, BRK1, IQSEC2,
ATP5MF, RTRAF, MTG1, ZNRD2, YIPF5, PPP2R3C, ZNRF2, ATP6V0D1, ZFP64, DNAJC19, AK8, H4C15, ANKMY1, ZFPL1, RP11-1134I14.2, ZNF767P, BABAM1, RANBP3, FOLR2, RSBN1L, SNU13, COMMD3-BMI1, MIEN1, TMEM175, NABP2
